clathrin-mediated endocytosis pathway
Rattus norvegicus, Rat Genome Database Pathway Ontology annotations

The clathrin-mediated endocytosis pathway involves clathrin-coated vesicles used for the engulfment of material.

Identifier: PW:0001142
Parent terms: is a endocytosis pathway
Evidence codes: IDA direct assay

Genes annotated directly (1):
- Fcgr2b (Fc gamma receptor 2B): IDA PMID:17680646
